Organism: Homo sapiens
Source: Harmonizome dataset DISEASES Text-mining Gene-Disease Association Evidence Scores
Set type: disease
Association: gene-disease associations from automated text-mining of biomedical literature
Measurement: association by text-mining

Genes (62):
- CRP (C-reactive protein)
- SULT2A1 (sulfotransferase family 2A member 1)
- IL6 (interleukin 6)
- SMUG1 (single-strand-selective monofunctional uracil-DNA glycosylase 1)
- ALPG (alkaline phosphatase, germ cell)
- ALPP (alkaline phosphatase, placental)
- ALPL (alkaline phosphatase, biomineralization associated)
- HLA-DRB1 (major histocompatibility complex, class II, DR beta 1)
- VWF (von Willebrand factor)
- HLA-DRB4 (major histocompatibility complex, class II, DR beta 4)
- NDUFS3 (NADH:ubiquinone oxidoreductase core subunit S3)
- HLA-DRB5 (major histocompatibility complex, class II, DR beta 5)
- GCNA (germ cell nuclear acidic peptidase)
- CD4 (CD4 molecule)
- CDA (cytidine deaminase)
- SARDH (sarcosine dehydrogenase)
- TIMM13 (translocase of inner mitochondrial membrane 13)
- TNF (tumor necrosis factor)
- CD80 (CD80 molecule)
- TNFRSF1B (TNF receptor superfamily member 1B)
- HSPB7 (heat shock protein family B (small) member 7)
- LMNB2 (lamin B2)
- CD68 (CD68 molecule)
- MMP3 (matrix metallopeptidase 3)
- IL1RN (interleukin 1 receptor antagonist)
- HLA-DQB3 (major histocompatibility complex, class II, DQ beta 3)
- F8 (coagulation factor VIII)
- IL2 (interleukin 2)
- IL1B (interleukin 1 beta)
- VASP (vasodilator stimulated phosphoprotein)
- FTH1 (ferritin heavy chain 1)
- PRTN3 (proteinase 3)
- CD83 (CD83 molecule)
- SNRPA (small nuclear ribonucleoprotein polypeptide A)
- ICAM1 (intercellular adhesion molecule 1)
- CD79A (CD79a molecule)
- TCF12 (transcription factor 12)
- POMC (proopiomelanocortin)
- CENPS (centromere protein S)
- CCR5 (C-C motif chemokine receptor 5)
- ANKH (ANKH inorganic pyrophosphate transport regulator)
- IL6R (interleukin 6 receptor)
- FBLIM1 (filamin binding LIM protein 1)
- AMPD1 (adenosine monophosphate deaminase 1)
- HYLS1 (HYLS1 centriolar and ciliogenesis associated)
- HP (haptoglobin)
- KRT15 (keratin 15)
- HPR (haptoglobin-related protein)
- NHLRC1 (NHL repeat containing E3 ubiquitin protein ligase 1)
- MPO (myeloperoxidase)
- IL10 (interleukin 10)
- PRL (prolactin)
- B3GAT1 (beta-1,3-glucuronyltransferase 1)
- HLA-A (major histocompatibility complex, class I, A)
- SAA1 (serum amyloid A1)
- CRH (corticotropin releasing hormone)
- IL2RA (interleukin 2 receptor subunit alpha)
- KLRB1 (killer cell lectin like receptor B1)
- CD226 (CD226 molecule)
- SP100 (SP100 nuclear body protein)
- TTR (transthyretin)
- NFKB1 (nuclear factor kappa B subunit 1)

Gene set: polymyalgia rheumatica
